TruNatural killer cell, Pancreas
Mus musculus, CellMarker 2.0

Papers: Defining multistep cell fate decision pathways during pancreatic development at single-cell resolution. The EMBO journal 2019 (PMID 30737258)
Tissue: Pancreas
Condition: normal

Marker genes (6):
- Glis3 (GLIS family zinc finger 3): experiment (PMID 30737258)
- Sox9 (SRY (sex determining region Y)-box 9): experiment (PMID 30737258)
- Onecut1 (one cut domain, family member 1): reported as Hnf6; experiment (PMID 30737258)
- Nkx6-1 (NK6 homeobox 1): reported as Nkx6.1; experiment (PMID 30737258)
- Hnf1β: experiment (PMID 30737258)
- Hes1 (hes family bHLH transcription factor 1): experiment (PMID 30737258)
